# Noonan syndrome with multiple lentigines 2

Organism: Xenopus tropicalis
Source: Alliance of Genome Resources disease annotations
Evidence codes: IEA electronic annotation

A Noonan syndrome with multiple lentigines that has material basis in heterozygous mutation in the RAF1 gene on chromosome 3p25.

Associated genes (1):
- raf1 (Raf-1 proto-oncogene, serine/threonine kinase): implicated via orthology, IEA based on RAF1 (Hsa)

Identifier: DOID:0080549
Synonyms: LEOPARD syndrome 2; LPRD2
Parent terms: is a Noonan syndrome with multiple lentigines
